OVCAR4
Homo sapiens, Harmonizome dataset BioGPS Cell Line Gene Expression Profiles

Set type: cell line
Association: gene-cell line associations by differential expression of gene across cell lines
Measurement: gene expression by microarray

High expression (682):
PORCN, WNT7A, EYA2, LAMA3, EPHA1, PRKX, CDH6, ITGB6, CHRND, CILP, EMX2, BMP7, FABP6, AP1M2, FAT2, MED31, MYL7, SOX17, PTGS1, VTCN1, AFDN, ZSCAN5A, P2RX6, FGFR2, UBE2D2,
RAI2, NRCAM, NPTX2, KCNIP1, KRT13, TRIP11, SCGB2A1, COPG2IT1, EDN1, PROM1, EDN2, PLEKHA8P1, MEOX1, RARS1, LNPEP, CCDC6, CCNE1, ISOC2, VAMP7, PANK3, CTAGE9, PRPF31, SEPTIN8, GFOD1, MOB3B,
ARFGEF1, UQCRFS1, SCYL2, UQCRQ, RFXANK, TRIM28, ERBB4, ATP5MG, DLD, HEATR3, CYCS, NUP205, SLC38A1, MTMR2, PPP2R3A, SNX2, ATR, ACSF2, ATP5PF, TFPT, ZNF862, WWC2, CELSR1, SLC25A13, ARHGEF5,
MAML1, TSEN34, NEDD9, TMCC1, GFUS, TDP1, LARP1, TRHDE, NSDHL, BRD7, RPP40, INSL3, CBY1, MYH14, IL1R2, ZSCAN16, MMP7, FGF18, EPS8L1, WFDC2, CRYGD, CCNJL, PPP1R12B, CLDN10, ZNF473,
CLIC5, ZNF324B, SPON1, RFPL3, KLK10, TNNC1, RGR, MRS2, YAF2, GTF2E1, SLC48A1, FBLN5, NOL7, DYRK2, RPS27, HSPBP1, EGFL6, HOOK2, CRYAB, HGH1, NDUFB1, HMGB3P1, CYFIP1, CDR2L, ATP5MF,
RNF7, ATXN10, POP4, TIMM23, BPHL, WWC1, NIPA2, BET1, REXO2, UMPS, PPP2R5A, JTB, PPA1, E2F3, GSTP1, NDUFA2, COX17, TUBGCP5, ORC5, NPM1, HIVEP1, HNRNPAB, SLPI, CHORDC1, WAPL,
IVNS1ABP, MTERF1, SEM1, PDCD10, HMGN1, PRP4K, CPVL, MTF1, RNASEH2A, SFTPB, U2SURP, LIMK2, NDUFA3, KRT6A, HLCS, CCNA1, SLC34A2, CPLANE2, VGLL1, SERPINB10, FAM107A, BCAM, PRSS16, ITGB8, HEY2,
OTUD3, ZNF574, RRN3P1, PSMG1, EFHD1, FBXO46, CEP70, ACADL, COPS5, TRIM38, LOC100505650, SNHG14, CBLL1, ZNF813, MACROH2A1, BTG3, CD47, EDEM3, MRPL15, HSPA8, NMD3, IQCK, TPMT, SYNPO, OVOL2,
KRT7, PRKCI, METTL13, DECR1, HMGN3, TIMM8B, ATP5PO, PUS7L, NDUFB3, POLR2K, LYRM1, TIMM17A, SIN3B, BCR, RRP7A, MAPK9, RPL28, APLNR, MRPS12, MAT2B, AGO2, RAD54B, CMTM6, NMU, HARS1,
PAPOLA, CYP2E1, GSTK1, C1orf56, FRS2, LMOD1, TAPT1, ANXA9, EGLN3, SLC1A3, IL33R, COL9A2, FGF9, DENND1C, CBLC, NOTCH3, SMPDL3B, TAGLN, FOXH1, CX3CL1, ALX3, GSTT2, MPZL2, MEIS1, SCN1B,
PHF20L1, IL1R1, SEC14L2, ARK2N, ZC3H3, ADA, USP36, DEK, DEPDC1, GSTM4, PDXDC1, FOLH1, HEXIM1, SMC6, WAC, SLC20A2, TWF1, PHACTR2, GYS1, DSP, HSPA4, TRRAP, TPM4, MYH9, CALM1,
STX6, SLC12A9, HUWE1, SLC26A2, SLC22A5, APOL1, SRSF8, ACAD8, CSE1L, VAMP2, IDE, KIF20A, KATNIP, SUMO3, GORASP1, ADGRL2, PIAS3, KALRN, BID, TET3, CXADR, HOXC8, MED7, VDAC2, OSBPL11,
VDAC1, PEX1, DARS2, SLC9A2, ORMDL2, ZBED8, NCOA4, MAB21L4, C1QA, WDR91, GCAT, UFC1, PDCD5, PEX11B, RASA2, PRDM11, NOP16, RALGPS1, MTMR8, RPH3A, ACTL8, TNF, SFT2D2, GRPR, ATP2B2,
UPK1B, NPPB, DUSP26, HEYL, CDH18, MECOM, ATP2C2, FGF6, CDK2AP2, ANAPC13, GREM1, URI1, TLX1, SVIL, RIPK2, MYCBP, KDM6A, SLC39A4, ECD, RAB11FIP2, PTTG3P, VPS35, NHP2, P2RX3, NSD1,
HDAC7, SCAF11, RNASET2, ADCY6, FEM1C, SLC1A7, PNKP, PPP1R13B, ING1, GET1, BUD31, ASCC1, EEF1E1, GOLPH3L, GARRE1, IRF3, ETF1, SKP1, NUS1P3, POP7, TACSTD2, TAF12, NDUFB2, ANKRD13C-DT, HARS2,
SIK3, COX7B, MRE11, AMELY, PLS3, ZNF331, BMPR1A, MKNK1, ACTN4, HMX1, ZKSCAN4, SOS1, TMEM147, KRT17, AJAP1, NTF3, OGDHL, CRABP2, ESRP1, HKDC1, NPR3, ST6GALNAC2, KIR2DS1, CCDC170, MMACHC,
RAB2A, SPX, ZNF202, ARNT, POLQ, DUS4L, TTC1, POGK, RPL5, PPIC, THEM6, UQCRC2, POU5F1B, TMEM39A, UBE4A, ADORA1, ELAVL1, PKP4, DNAJC2, SNRPD2, TMSB15B, CHD7, PRRG1, PUS7, MPC1,
CACYBP, YWHAB, SSR1, UCHL5, COPB2, COG5, PRPSAP1, ZNF322P1, PPP2CA, CLINT1, CARMIL1, MRPL33, ASCC2, TPD52, COPS6, KDM3B, LCMT1, PHACTR4, ZNF672, HACD2, PDXK, MRPS33, MAP7D3, ZMYM3, CLTB,
THOC7, TFPI2, ABCC1, PXMP4, PGRMC1, SYPL1, GPN2, SC5D, STAU2, ARID5B, UBL5, LINC00312, ARCN1, RANBP9, DYRK1A, RITA1, NOSIP, TGM5, LIPG, HYMAI, KLK7, XPNPEP2, PRRG2, RBP1, PRM1,
SIM2, LBP, KCNMB4, LHPP, MFAP5, COQ6, GPX3, SCRIB, NF2, PDHB, CDC25C, ZW10, ZBTB22, CUX1, ZNF250, PELI1, PRUNE1, MTOR, ANXA11, SDHC, LAD1, CD6, CHCHD3, RAP1GAP, PTH2R,
PEX26, KIF5B, COL4A1, RAI14, CREB1, FZD5, KRT19P2, MKLN1, CNOT4, RAB5B, DGLUCY, NFRKB, CNOT6, KIF4A, S100A13, CDC37L1, SNX24, R3HDM1, SMARCA4, ZKSCAN5, SGPL1, CRELD2, GPD1L, PHLDB1, DNAL4,
ZNF304, C6orf15, FNBP1L, AZIN1, CNOT8, SSBP3, OR7E37P, EPB41L1, MIEF1, SLIT3, YLPM1, TK1, ZNF770, TTPAL, NDUFA6, CREG1, ZBED4, PLS1, TNFAIP2, CHEK2, CHRNA3, GLDC, PDZD2, KRT23, MYO1A,
ERMP1, ZNF552, ZNF468, YWHAH, CYREN, TIMM10, SH2D3A, POLR1G, NAA38, JAG1, GUCA2A, NECTIN2, METTL5, RPS24, DNAJB2, FMO4, SLC25A40, GPC4, PIP4K2C, PLGRKT, WDR55, HMMR, CTNND1, SUPT3H, ZC3H14,
IHH, MGST2, FIRRM, ACTG1, PRDM14, CCNJ, RTCB, KEAP1, ARAP3, DCP2, FIS1, CEP55, UQCR10, POLR2G, CCT8, PARG, RUFY1, N4BP3, SPC25, RANBP6, ZNRD2, CD2AP, GAD1, SPINT2, GBP1,
SLIRP, SSBP1, SHCBP1, EIF3K, ILF2, ST7, CCT2, HOOK1, TTC3, SUOX, EMC9, ZPR1, HGD, TNS4, MXRA5, TMPRSS4, SND1-IT1, EPPK1, FUT4, ZBED2, PAK6, SERPINA5, CST6, DEPTOR, OR7E156P,
LBH, PRSS8, SIRPB1, MCUR1, NDUFA1, ZSCAN9, RAB21, NUP153, CNPPD1, CYB5R2, HIBCH, GDPD5, XRCC1, PTTG1, CPSF4, FOLR1, UBE2B, ABCD3, FAM50B, SLC12A2, BICC1, ZNHIT1, BDH1, PALMD, TSPAN15,
STAP2, TPCN1, RNF14, VPS35L, TST, MKRN1, COMMD10, CTPS1, DDX41, PCBD1, INAVA, TAF4, IGFBP2, YME1L1, NDFIP1, CCN1, SF3B4, ACTR3B, RPRD2, DENND4B, GLMN, CERS2, PDHA1, MED12, INA,
TSPAN14, SLA, AMOTL2, CD9, ERCC6L, DNTTIP2, PKP2

Low expression (382):
RPS15, CAMKK2, GLG1, NDUFS6, IFT20, ST3GAL5, RPL13, SNHG32, CCNH, SGTA, WIPI2, PPIB, CHPT1, UBXN7, LSM12, IREB2, CEPT1, SAFB, SART3, BSG, C11orf68, SPOP, GAPVD1, TCF12, SNRK,
MBD3, AP3D1, UQCRH, BBIP1, EIF2S3, COASY, PSMC5, BTG1, KLF13, SLC20A1, RALGAPA1, SLC7A1, NUCB2, CCNB1IP1, DGUOK, CIRBP, BRD3, TCTN2, SLC6A3, TESK1, RPL23A, NOC4L, UTP20, PRDM4, RAB14,
IFT56, TXNL4A, RNF13, MED9, MZT2A, AP3S2, WASHC3, P3H4, NELFB, DPY19L1, DPM2, MAPRE2, TECPR2, TMX4, STN1, NSL1, EEF2, MAN1B1, UNC45A, G6PC3, RAP2A, LPGAT1, PDCD6, CPNE1, STT3A,
EIF1, ISG20, DPYSL2, COQ7, TBC1D13, EIF4G1, UQCR11, AKIP1, CDC37, COPS7B, KDSR, CAT, DEAF1, BLTP2, ACD, ATP5F1D, WASHC5, TOPORS, TSG101, CSNK1G2, MON1B, ACP1, RPLP1, CAPZA1, PSMA1,
VAT1, RHOT2, CDK17, PCNX4, GLRX, CEP290, STX8, NFE2L2, NDUFS7, PTPA, TM9SF1, DGKZ, LIN7C, TMEM106B, APOBEC3C, BTBD1, ACTR2, STK11, INVS, SERINC5, EXTL2, CCDC91, PRKACB, GPR137, POLR2E,
SPAG9, MRM3, LRPAP1, SETX, ARPC4, ITSN2, SLC35E3, SMU1, DDB2, NEDD8, ARF1, MAD1L1, DPH5, MIA3, ERCC3, APBB1, DLST, FAM131A, SCAMP2, C1orf216, RPLP2, FIP1L1, NT5C2, VAPA, STX16,
TGFB1, GABARAPL1, ZCCHC4, ITGA5, C12orf43, ZFHX4, TMEM131, TRIM8, MPG, TMA16, IFT38, EXOC3, F2R, CDKN1A, MYDGF, SOCS6, NEO1, ELOB, SCRN3, BRD9, RAB11A, SDHA, ERP29, PGAP6, SLC26A6,
LGTN, POLE3, RELA, SEC11A, CETN3, ISCU, ACOX1, PPP1R12A, PTDSS2, CLASP1, BET1L, SLC3A2, COX11, SDF4, FOXD1, BPTF, NEK1, MEIS2, UTP18, IRF9, MRM2, EIF3F, TMEM248, PMAIP1, CCDC28A,
ETFDH, TMEM259, ABHD17A, CDK11A, ZDHHC17, RAB29, NAP1L1, TXNL1, PPWD1, UFM1, LIPA, SERF2, CAMTA2, ZMAT5, RNPEPL1, BTF3, EMP3, ME2, ABL1, CDC42, HPCAL1, FBXW2, PPP4R3B, TBC1D8B, RWDD1,
R3HDM4, SUMO2, MORF4L1, VASP, CYB5B, KPNB1, RECQL, FAM13A, EXOC7, MPDU1, METTL22, UBN1, PDCD4, CHST12, NDEL1, CALCOCO2, RMND1, GNB1, MPHOSPH8, SOX12, BANP, ELP4, NOP53, CCDC93, ATP2B1,
EML3, RPS2, NUCKS1, ATP6V0D1, MRPL44, WASF1, MZT2B, CNNM3, SFI1, KLHL2, NME3, MBD1, SMC3, CELSR3, IARS1, CENPQ, TAF1B, STEAP3, SCAND1, TSC1, FTO, MTERF4, TMEM268, SELENOW, PMP22,
BRD3OS, RNFT1, ARMCX3, GMPR2, SAXO6, RTN4, MAP2K2, SERINC1, FUBP3, PRKCA, MCFD2, RAD23B, GAMT, PPP5C, EIF3H, SNX17, DHX40, ESF1, STK39, PFN2, SUPT7L, GLOD4, DTWD1, RING1, KCTD2,
DYNC1LI2, RBBP5, BTBD2, AKAP8L, TAP1, TM2D3, NUTF2, ANGEL2, CHIC2, PSAP, SLC35A3, ECPAS, ARPP19, HDDC2, BAZ1B, LRRC41, BLTP3B, TRAPPC8, RCC1L, BCAS4, TRMT112, ARL4A, EDF1, TMOD3, PDE8A,
SCARB2, C1orf174, AP1AR, CRTC3, SMAD4, CLCC1, POLR2D, NFE2L1, ESD, SPCS3, ACVR1, TBCA, DMPK, RPLP0, PDLIM2, KLHL25, ZNF227, NUP42, TRIM68, MED16, RXRB, ICE2, WDR18, TGDS, NUP88,
PSIP1, PKIG, F2RL2, LSM7, ITGA6, XPO7, ILKAP, ANAPC2, EID1, AP2B1, TREX1, GLTP, RPL12, SP2, BNIP2, TCF3, EPS8, ABHD17B, APPBP2, MEX3C, KRR1, NFAT5, LRP12, PIP5K1C, PIEZO1,
DPY19L2P2, EOGT, TOR4A, TDRD7, UBE2G1, GSTO1, SDR39U1
